# regulation of exocytosis (GO:0017157)

Organism: Mus musculus
Source: miEAA, GO Annotations indirect mature

microRNAs (85):
- mmu-miR-1187
- mmu-miR-1195
- mmu-miR-1198-5p
- mmu-miR-125a-3p
- mmu-miR-126a-5p
- mmu-miR-129-1-3p
- mmu-miR-129-2-3p
- mmu-miR-129-5p
- mmu-miR-149-5p
- mmu-miR-150-5p
- mmu-miR-15a-5p
- mmu-miR-17-5p
- mmu-miR-181a-5p
- mmu-miR-185-5p
- mmu-miR-1896
- mmu-miR-1903
- mmu-miR-190a-5p
- mmu-miR-1933-3p
- mmu-miR-194-5p
- mmu-miR-1955-3p
- mmu-miR-19b-3p
- mmu-miR-207
- mmu-miR-24-3p
- mmu-miR-26a-5p
- mmu-miR-290a-5p
- mmu-miR-292a-5p
- mmu-miR-297a-5p
- mmu-miR-297b-5p
- mmu-miR-297c-5p
- mmu-miR-298-5p
- mmu-miR-301b-3p
- mmu-miR-3065-5p
- mmu-miR-3069-5p
- mmu-miR-3072-3p
- mmu-miR-3074-2-3p
- mmu-miR-3087-3p
- mmu-miR-3089-5p
- mmu-miR-3110-5p
- mmu-miR-324-3p
- mmu-miR-329-3p
- mmu-miR-335-3p
- mmu-miR-340-5p
- mmu-miR-3470b
- mmu-miR-3471
- mmu-miR-3473a
- mmu-miR-3473d
- mmu-miR-34b-5p
- mmu-miR-34c-5p
- mmu-miR-362-3p
- mmu-miR-362-5p
- mmu-miR-363-5p
- mmu-miR-450b-3p
- mmu-miR-466a-5p
- mmu-miR-466d-5p
- mmu-miR-466e-5p
- mmu-miR-466h-5p
- mmu-miR-466i-3p
- mmu-miR-466i-5p
- mmu-miR-466j
- mmu-miR-466k
- mmu-miR-466l-5p
- mmu-miR-466m-5p
- mmu-miR-466n-5p
- mmu-miR-466p-5p
- mmu-miR-494-3p
- mmu-miR-509-5p
- mmu-miR-5101
- mmu-miR-511-3p
- mmu-miR-5125
- mmu-miR-5127
- mmu-miR-5134-5p
- mmu-miR-5135
- mmu-miR-541-5p
- mmu-miR-669b-5p
- mmu-miR-669m-5p
- mmu-miR-674-5p
- mmu-miR-693-5p
- mmu-miR-709
- mmu-miR-741-3p
- mmu-miR-758-3p
- mmu-miR-7b-5p
- mmu-miR-804
- mmu-miR-881-3p
- mmu-miR-882
- mmu-miR-9-5p
